mir-154
Rattus norvegicus, miEAA, miRBase Family precursor

microRNAs (14):
rno-mir-154, rno-mir-300, rno-mir-323, rno-mir-369, rno-mir-377, rno-mir-381, rno-mir-382, rno-mir-409a, rno-mir-409b, rno-mir-410, rno-mir-487b, rno-mir-494, rno-mir-496, rno-mir-539
